Organism: Homo sapiens
Source: Harmonizome dataset GeneRIF Biological Term Annotations
Set type: biological term
Association: gene-biological term associations from literature-supported statements describing functions of genes
Measurement: association by literature curation

Genes (8):
B4GALNT1, CD82, GM2A, GM2AP1, HEXA, HEXB, HGF, MET

Set: gm2
Cells are of embryonic line made by Mosna and Dolfini. GM2 line was characterized by XO cells showing two “new” telocentric chromosomes while an autosome of the II pair was missing (Mosna and Dolfini, 1972). XO Drosophila are sterile males (http://www.ncbi.nlm.nih.gov/books/NBK10025/). (Experimental Factor Ontology, EFO_0005747)
